adrenal insufficiency
Homo sapiens, Harmonizome dataset HPO Gene-Disease Associations

Insufficient production of steroid hormones (primarily cortisol) by the adrenal glands as a result of a primary defect in the glands themselves. (Human Phenotype Ontology, HP_0000846)

Link: http://compbio.charite.de/hpoweb/showterm?id=HP:0000846
Set type: phenotype
Association: gene-phenotype associations by mapping disease genes to disease phenotypes
Measurement: association by data aggregation

Genes (64):
- MCM4 (minichromosome maintenance complex component 4)
- HSD17B4 (hydroxysteroid 17-beta dehydrogenase 4)
- WWOX (WW domain containing oxidoreductase)
- MT-ND1 (mitochondrially encoded NADH dehydrogenase 1)
- HESX1 (HESX homeobox 1)
- CYP11B2 (cytochrome P450 family 11 subfamily B member 2)
- SNRPN (small nuclear ribonucleoprotein polypeptide N)
- PEX16 (peroxisomal biogenesis factor 16)
- VANGL2 (VANGL planar cell polarity protein 2)
- MT-TS1 (mitochondrially encoded tRNA serine 1 (UCN))
- HBB (hemoglobin subunit beta)
- GK (glycerol kinase)
- NR0B1 (nuclear receptor subfamily 0 group B member 1)
- MT-CO2 (mitochondrially encoded cytochrome c oxidase II)
- AAAS (aladin WD repeat nucleoporin)
- PEX12 (peroxisomal biogenesis factor 12)
- MT-CO1 (mitochondrially encoded cytochrome c oxidase I)
- HSD11B2 (hydroxysteroid 11-beta dehydrogenase 2)
- RBM28 (RNA binding motif protein 28)
- PEX1 (peroxisomal biogenesis factor 1)
- PEX2 (peroxisomal biogenesis factor 2)
- LHX4 (LIM homeobox 4)
- TCTN3 (tectonic family member 3)
- WT1 (WT1 transcription factor)
- SRY (sex determining region Y)
- PEX3 (peroxisomal biogenesis factor 3)
- MAP3K1 (mitogen-activated protein kinase kinase kinase 1)
- AIRE (autoimmune regulator)
- BMP4 (bone morphogenetic protein 4)
- PCSK1 (proprotein convertase subtilisin/kexin type 1)
- NFKB2 (nuclear factor kappa B subunit 2)
- MT-TQ (mitochondrially encoded tRNA glutamine)
- VAMP7 (vesicle associated membrane protein 7)
- SIX6 (SIX homeobox 6)
- PEX26 (peroxisomal biogenesis factor 26)
- PEX10 (peroxisomal biogenesis factor 10)
- NR5A1 (nuclear receptor subfamily 5 group A member 1)
- CCDC22 (CCC complex scaffolding subunit CCDC22)
- PEX11B (peroxisomal biogenesis factor 11 beta)
- WASHC5 (WASH complex subunit 5)
- PEX14 (peroxisomal biogenesis factor 14)
- PROP1 (PROP paired-like homeobox 1)
- PEX5 (peroxisomal biogenesis factor 5)
- MT-ND4 (mitochondrially encoded NADH dehydrogenase 4)
- CRH (corticotropin releasing hormone)
- MT-TL1 (mitochondrially encoded tRNA leucine 1 (UUA/G))
- PEX19 (peroxisomal biogenesis factor 19)
- MT-CO3 (mitochondrially encoded cytochrome c oxidase III)
- MT-TS2 (mitochondrially encoded tRNA serine 2 (AGU/C))
- SCNN1B (sodium channel epithelial 1 subunit beta)
- GATA4 (GATA binding protein 4)
- GMPPA (GDP-mannose pyrophosphorylase A)
- MT-ND6 (mitochondrially encoded NADH dehydrogenase 6)
- SCNN1G (sodium channel epithelial 1 subunit gamma)
- NDN (necdin, MAGE family member)
- PEX13 (peroxisomal biogenesis factor 13)
- ABCD1 (ATP binding cassette subfamily D member 1)
- GLI3 (GLI family zinc finger 3)
- PEX6 (peroxisomal biogenesis factor 6)
- MT-TH (mitochondrially encoded tRNA histidine)
- MT-ND5 (mitochondrially encoded NADH dehydrogenase 5)
- MT-TF (mitochondrially encoded tRNA phenylalanine)
- MT-TW (mitochondrially encoded tRNA tryptophan)
- MTHFR (methylenetetrahydrofolate reductase)
